# cellular response to BMP stimulus

Organism: Sus scrofa
Source: Gene Ontology annotations
Aspect: biological process
Evidence codes: IEA electronic annotation; ISS sequence or structural similarity

Any process that results in a change in state or activity of a cell (in terms of movement, secretion, enzyme production, gene expression, etc.) as a result of a bone morphogenetic protein (BMP) stimulus.

Genes annotated directly (1):
- SOX9 (SRY-box transcription factor 9): involved in, ISS

Genes annotated directly: involved in, IEA (15):
ACVR2A, ADAMTS12, ADAMTS7, BMP2, BMP4, BMP6, BMP7, BMPR1B, DLX1, GDF2, HEYL, HJV, SFRP1, TMEM100, VSTM2A

Further genes annotated to more specific terms (32):
CHRD, GDF7, SACK1G, LOC100524517, ACVRL1, LOC100620374, SCUBE3, HFE, GDF3, BMPR2, DLX5, ATF2, SMAD5, TGFBR3, DLX3, SLC39A5, SMAD4, BMP8A, AMHR2, NFIA, GDF6, LEFTY2, HIVEP1, USP15, SMAD9,
GDF5, SMAD6, USP9X, SCUBE1, BMP10, MAPK3, RGMB

Identifier: GO:0071773
Synonyms: cellular response to bone morphogenetic protein stimulus
Parent terms: is a cellular response to growth factor stimulus; is a response to BMP
Child terms with annotated genes: BMP signaling pathway (40)
